Organism: Homo sapiens
Source: Blood transcription modules (Li and others, 2014)

Genes (24):
STK26, PANK3, MICU2, ATP11B, RNF138, ZBTB11, PLEKHF2, FMR1, ORC4, AP5M1, ADNP, PTPN11, DEK, PHTF2, RAP2C, UBA3, MORC3, RNF6, ROCK1, BZW1, ITSN2, ARID4B, SACM1L, NEK7

Module: TBA (M72.0)
